# NFE2L3 (NFE2 like bZIP transcription factor 3)

Organism: Homo sapiens
Source: ChEA3 tissue library, colon
Content: genes co-expressed with the factor in samples of this tissue

Co-expressed genes (300):
NEBL, PUS7, GPSM2, UBA2, BMP7, GMPS, KRT23, DBF4, KRT74, CST9, NSMF, SCML1, RBL1, SMC4, PRR20A, PRR20B, PRR20D, PRR20E, PPM1H, WNT6, THOC2, HMMR, PRR20C, OSBPL3, KRT71,
POLA1, LMBR1, SMC2, NANOS1, PRR18, UBA6, UTP14A, CTNNB1, STRA6, ASB4, CSE1L, FOXL2, CENPI, KIF4A, PASD1, ANAPC1, CBX3, XRN2, RPE, FAM199X, ECT2, EN2, SLC48A1, DARS1, PLEKHA8,
TNS4, EIF2S3, AURKA, DNAJC2, RLIM, SPIN3, XPO1, DUXAP2, PKP4, MSI2, ADRA2C, BMAL2, TXLNG, SLC1A5, APCDD1, SH3TC2, TNNC1, RINT1, ANLN, ZNF146, HOXB8, NUP88, OPA1, CKAP5, FIGNL1,
DLG1, PARPBP, KIF14, GTF3C3, PGK1, KRT80, CDC25C, AC004967.7, ETV4, RBP1, ABLIM1, KRT5, DEK, NCBP1, API5, MCM7, CUL4B, TBXT, MOSPD1, TMEM123, STT3B, IPO7, EIF2A, PSMC2, FGF3,
CAPRIN1, U2SURP, ANKIB1, SP5, CHEK1, CKAP2, DDIAS, MRPS36P5, RAP1AP, NUP205, ASPM, ATR, INTS7, THAP12, PIK3C2A, SMCO2, SLC5A3, DAMA-236L13.19, GART, NEMP1, RNF6, MTREX, IARS1, APEX2, FKTN,
SET, RNF43, PIGW, XPO4, HAUS6, PPIA, XRCC5, VDAC1, DLGAP5, FAM169A, EIF2S2, CENPH, KIF20B, RAD51AP1, EIF5A2, CEBPZ, NCAPG2, ETV5, PALB2, CENPE, DIAPH3, PPFIBP1, BAG5, GTF2F2, TATDN2P2,
RFC3, COL9A3, LIMS4, KIF24, STARD4, CFAP97, ERCC6L, CENPO, NAA35, XPOT, CCT6A, TSEN15, GJA3, TM7SF3, CRYZP1, ZNF443, SLC38A1, RANBP2, CRYGN, KNL1, TGFBRAP1, EPRS1, SLCO1B3, FOXQ1, ATP13A3,
G3BP1, CAND1, RAD23B, BRCA2, DHX33, PMPCB, CKAP2L, TOMM34, SGO2, CDC6, KRIT1, KIF11, EIF2S1, SRPK1, RBM12, TARS1, BUB1, CENPF, BTG4, UTP20, SNTB1, ZDHHC9, MAP3K9, TTI1, NUCKS1,
MCM8, RBBP7, TTK, ZNF367, TNPO3, USP1, GPR180, AGGF1P2, CCT5, PAPOLA, DPY19L1, SNX25, NPM1, BAZ1B, MIB1, EXOC4, CEP55, FAM185A, CALHM3, RACGAP1, BLM, ZNF770, ISM1, AC011290.5, NEDD1,
BRCA1, E2F1, ETF1, CDC25A, PTCD3, GAS2L3, URB1, NARS2, TCF20, HNRNPLL, MET, RPRD1B, RP11-19J5.1, PRIM1, PAXIP1, TOPBP1, SCRN1, DESI2, FBXO45, GTF2IRD1, ROCK2, KLRG2, RIF1, CD8B2, PADI1,
PLK4, CCZ1, FAT1, SINHCAF, IRAK1, SLC25A13, VCP, KIF15, TRMT6, RASL10B, TOP2A, MSH2, ZBTB33, RYK, PAQR4, FANCI, GLI3, XPO7, LRPPRC, PTBP3, TTF2, KCNJ5, BNIP3P4, GATC, MRGBP,
PPME1, EIF4A1, PSAT1, MSH6, ABTB3, NCBP2, ICE1, GLRX5, IARS2, ARG2, MAP7D2, BZW1, CEP78, AHCTF1, PDS5A, SMAD5, AL109923.1, BCLAF1, EDAR, OTOP1, ZC3H11B, AC009237.17, AC009238.7, GPI, DNM1L
